Organism: Rattus norvegicus
Source: Alliance of Genome Resources disease annotations
Evidence codes: IEA electronic annotation

Associated genes (1):
- Esrrb (estrogen-related receptor beta): implicated via orthology, IEA based on ESRRB (Hsa)

Disease: autosomal recessive nonsyndromic deafness 35
An autosomal recessive nonsyndromic deafness that is characterized severe to profound hearing loss and has material basis in mutation in the ESRRB gene on chromosome 14q24.
Identifier: DOID:0110493
Synonyms: autosomal recessive deafness 35; AUTOSOMAL RECESSIVE NONSYNDROMIC HEARING LOSS 35; DFNB35; ESRRB-RELATED CONDITION; ESRRB-RELATED DISORDERS
Parent terms: is a autosomal recessive nonsyndromic deafness
